Organism: Homo sapiens
Source: Probes & Drugs

Targets (30):
- 1272966: biochemical pActivity 7.53
- ADRA2A (adrenoceptor alpha 2A): biochemical pActivity 5.12; cellular pActivity 5.91
- ADRA2C (adrenoceptor alpha 2C): biochemical pActivity 5.29
- BLM (BLM RecQ like helicase): biochemical pActivity 8.8
- CA: biochemical pActivity 6.37; cellular pActivity 6.37
- CA1 (carbonic anhydrase 1): biochemical pActivity 6.59
- CA12 (carbonic anhydrase 12): inhibitor; biochemical pActivity 8.41
- CA15: biochemical pActivity 7.14
- CA2 (carbonic anhydrase 2): inhibitor; biochemical pActivity 7.4
- CA3 (carbonic anhydrase 3): inhibitor; biochemical pActivity 4.97
- CA4 (carbonic anhydrase 4): biochemical pActivity 6.21
- CA5A (carbonic anhydrase 5A): biochemical pActivity 6.76
- CA5B (carbonic anhydrase 5B): biochemical pActivity 7.75
- CA6 (carbonic anhydrase 6): biochemical pActivity 9.1
- CA7 (carbonic anhydrase 7): inhibitor; biochemical pActivity 5.44
- CA9 (carbonic anhydrase 9): biochemical pActivity 7.34
- CAN2: biochemical pActivity 6.09
- CYNT: biochemical pActivity 6.72
- DRD1 (dopamine receptor D1): biochemical pActivity 5.8
- DRD2 (dopamine receptor D2): antagonist; biochemical pActivity 7.57; cellular pActivity 7.38; drug target
- DRD3 (dopamine receptor D3): antagonist; biochemical pActivity 7.35; cellular pActivity 7.18
- DRD4 (dopamine receptor D4): antagonist; biochemical pActivity 5.68
- DRD5 (dopamine receptor D5): biochemical pActivity 5.8
- HTR6 (5-hydroxytryptamine receptor 6): biochemical pActivity 5.3
- HTR7 (5-hydroxytryptamine receptor 7): biochemical pActivity 5.41
- MAPT (microtubule associated protein tau): biochemical pActivity 5.05
- MTCA1: biochemical pActivity 5.64
- MTCA2: biochemical pActivity 6.58
- NCE103: biochemical pActivity 6.91
- PTGS1 (prostaglandin-endoperoxide synthase 1): biochemical pActivity 4.86

Compound: SULPIRIDE
